# 17-hydroxyjolkinolide B

Organism: Homo sapiens
Source: Harmonizome dataset CTD Gene-Chemical Interactions
Set type: chemical
Association: gene-chemical associations by manual literature curation
Measurement: association by literature curation

A diterpene lactone that has formula C20H26O5. (Chemical Entities of Biological Interest Ontology, CHEBI_69828)

Genes (7):
HMOX1, MAPK1, MAPK3, NFKBIA, NOS2, PTGS2, RELA

Link: http://ctdbase.org/detail.go?type=chem&acc=C057916
